cytokine production involved in immune response
Homo sapiens, miEAA, miRPathDB GO Biological process mature

microRNAs (8):
hsa-miR-29b-3p, hsa-miR-34a-5p, hsa-miR-200a-3p, hsa-miR-187-3p, hsa-miR-146a-5p, hsa-miR-21-5p, hsa-miR-451a, hsa-miR-19a-3p
